# increased mechanical nociceptive threshold

Organism: Rattus norvegicus
Source: Rat Genome Database, Mammalian Phenotype annotations

a higher than average point at which mechanical pain sensation is first detectable

Genes whose perturbation gives this phenotype (3):
- C3 (complement C3): PMID:29695418
- Fcgr1a (Fc gamma receptor 1A): PMID:32510872
- Mir500 (microRNA 500): PMID:27277808

Identifier: MP:0020955
Synonyms: hyporesponsive mechanical nociception; mechanical hypoalgesia
Parent terms: is a abnormal mechanical nociception; is a hypoalgesia
